TG(18:2(9Z,12Z)/16:0/20:2n6)
Homo sapiens, Harmonizome dataset HMDB Metabolites of Enzymes

Link: http://www.hmdb.ca/metabolites/HMDB52428
Set type: metabolite
Association: protein-metabolite associations by manual literature curation
Measurement: association by literature curation

Genes (34):
CEL, CPT2, APOA4, APOA1, CPT1A, PLB1, CETP, MOGAT1, DGAT1, LPL, PNLIP, APOA5, MOGAT2, LIPC, LIPG, LIPA, MOGAT3, P4HB, CES1, MTTP, MGLL, APOC3, PNPLA3, PNPLA4, LIPE,
CD36, PNLIPRP1, SLC27A1, DGAT2, PNLIPRP2, CPT1B, APOB, APOE, LIPF
